# Pyrazolo[4,3-c]pyridine derivative 2

Organism: Homo sapiens
Source: DGIdb

Targets (6):
- TYK2 (tyrosine kinase 2): TTD
- ITK (IL2 inducible T cell kinase): TTD
- BLK (BLK proto-oncogene, Src family tyrosine kinase): TTD
- TEC (tec protein tyrosine kinase): TTD
- BTK (Bruton tyrosine kinase): TTD
- JAK3 (Janus kinase 3): TTD
